# mRNA 5'-splice site recognition

Organism: Homo sapiens
Source: Gene Ontology annotations
Aspect: biological process
Evidence codes: IBA biological aspect of ancestor; IDA direct assay; IEA electronic annotation

Recognition of the intron 5'-splice site by components of the assembling spliceosome.

Genes annotated directly (6):
- SRSF12 (serine and arginine rich splicing factor 12): involved in, IDA PMID:11684676
- SFSWAP (splicing factor SWAP): involved in, IBA
- SNRPC (small nuclear ribonucleoprotein polypeptide C): involved in, IEA; IBA
- PSIP1 (PC4 and SRSF1 interacting protein 1): involved in, IDA PMID:9885563
- SRSF1 (serine and arginine rich splicing factor 1): involved in, IDA PMID:8940107; IDA PMID:9885563
- PRPF39 (pre-mRNA processing factor 39): involved in, IBA

Genes annotated directly: involved in, IEA (17):
LOC105370449, TAF12-DT, LINC00869, WEE2-AS1, TTTY14, PVT1, Homo sapiens (human) RNA, U11 small nuclear, LOC124904613, LINC01780, Homo sapiens (human) novel transcript, antisense to SNX6, LINC01138, LOC105375683, RNVU1-30, Homo sapiens (human) novel transcript, LINC03126, Homo sapiens (human) HSALNT0209346, Homo sapiens (human) ncRNA

Complexes and other annotated entities (135):
- HSALNT0112582: involved in, IEA
- non-protein coding lnc-MARC1-3:2: involved in, IEA
- HSALNT0114737: involved in, IEA
- HSALNT0295231: involved in, IEA
- HSALNT0035064: involved in, IEA
- HSALNT0291070: involved in, IEA
- non-protein coding lnc-FRG2-13:3: involved in, IEA
- novel transcript, antisense to EML1: involved in, IEA
- HSALNT0107296: involved in, IEA
- HSALNT0122902: involved in, IEA
- novel transcript, sense overlapping PPIAL4D: involved in, IEA
- HSALNT0409442: involved in, IEA
- HSALNT0021941: involved in, IEA
- HSALNT0340793: involved in, IEA
- HSALNT0076384: involved in, IEA
- HSALNT0291058: involved in, IEA
- HSALNT0243199: involved in, IEA
- HSALNT0084167: involved in, IEA
- non-protein coding lnc-ABCG2-3:4: involved in, IEA
- HSALNT0165482: involved in, IEA
- HSALNT0409408: involved in, IEA
- HSALNT0334053: involved in, IEA
- HSALNT0064076: involved in, IEA
- WEE2 antisense RNA 1 (ENSG00000261994.5): involved in, IEA
- HSALNT0073180: involved in, IEA
- HSALNT0128071: involved in, IEA
- novel transcript, antisense to SLC2A2: involved in, IEA
- HSALNT0013586: involved in, IEA
- HSALNT0334055: involved in, IEA
- HSALNT0389305: involved in, IEA
- HSALNT0368720: involved in, IEA
- non-protein coding lnc-NINJ2-3:1: involved in, IEA
- HSALNT0013584: involved in, IEA
- HSALNT0368722: involved in, IEA
- HSALNT0314335: involved in, IEA
- HSALNT0215740: involved in, IEA
- LHRI_LNC245.1: involved in, IEA
- HSALNT0141097: involved in, IEA
- HSALNT0215739: involved in, IEA
- HSALNT0190414: involved in, IEA
- HSALNT0074768: involved in, IEA
- HSALNT0243200: involved in, IEA
- HSALNT0098993: involved in, IEA
- snRNA-U1-related: involved in, IEA
- HSALNT0243196: involved in, IEA
- HSALNT0064074: involved in, IEA
- HSALNT0340790: involved in, IEA
- HSALNT0207380: involved in, IEA
- HSALNT0064079: involved in, IEA
- HSALNT0283605: involved in, IEA
- HSALNT0003952: involved in, IEA
- HSALNT0390214: involved in, IEA
- HSALNT0122898: involved in, IEA
- WEE2 antisense RNA 1 (WEE2-AS1): involved in, IEA
- HSALNT0210627: involved in, IEA
- HSALNT0314337: involved in, IEA
- HSALNT0219651: involved in, IEA
- HSALNT0130220: involved in, IEA
- PREDICTED lncRNA (TCONS_00247420): involved in, IEA
- HSALNT0190576: involved in, IEA
- non-protein coding lnc-ABCG2-3:3: involved in, IEA
- HSALNT0340791: involved in, IEA
- X active specific transcript: involved in, IEA
- non-protein coding lnc-ABCG2-3:5: involved in, IEA
- HSALNT0321486: involved in, IEA
- non-protein coding lnc-RPRML-1:4: involved in, IEA
- HSALNT0122904: involved in, IEA
- HSALNT0074769: involved in, IEA
- HSALNT0291068: involved in, IEA
- HSALNT0310814: involved in, IEA
- HSALNT0343809: involved in, IEA
- HSALNT0389306: involved in, IEA
- WEE2 antisense RNA 1: involved in, IEA
- HSALNT0022287: involved in, IEA
- HSALNT0052301: involved in, IEA
- HSALNT0122897: involved in, IEA
- HSALNT0165487: involved in, IEA
- HSALNT0368721: involved in, IEA
- HSALNT0013583: involved in, IEA
- non-protein coding lnc-ZSCAN10-1:4: involved in, IEA
- HSALNT0089912: involved in, IEA
- novel transcript: involved in, IEA
- non-protein coding lnc-SEC61G-7:9: involved in, IEA
- HSALNT0008437: involved in, IEA
- HSALNT0248657: involved in, IEA
- HSALNT0129943: involved in, IEA
- HSALNT0101345: involved in, IEA
- HSALNT0368723: involved in, IEA
- HSALNT0320800: involved in, IEA
- HSALNT0314336: involved in, IEA
- partial RNU11 small nuclear RNA: involved in, IEA
- HSALNT0295230: involved in, IEA
- HSALNT0215738: involved in, IEA
- HSALNT0013582: involved in, IEA
- HSALNT0003956: involved in, IEA
- HSALNT0122903: involved in, IEA
- non-protein coding lnc-TMEM170B-2:8: involved in, IEA
- non-coding RNA: involved in, IEA
- HSALNT0409441: involved in, IEA
- non-protein coding lnc-SEC61G-7:5: involved in, IEA
- HSALNT0013587: involved in, IEA
- HSALNT0035065: involved in, IEA
- HSALNT0368719: involved in, IEA
- HSALNT0079052: involved in, IEA
- HSALNT0291069: involved in, IEA
- HSALNT0013591: involved in, IEA
- HSALNT0321487: involved in, IEA
- HSALNT0165484: involved in, IEA
- HSALNT0141096: involved in, IEA
- HSALNT0122899: involved in, IEA
- non-protein coding lnc-TMEM170B-2:7: involved in, IEA
- HSALNT0122901: involved in, IEA
- HSALNT0055046: involved in, IEA
- HSALNT0122900: involved in, IEA
- HSALNT0291059: involved in, IEA
- HSALNT0129942: involved in, IEA
- HSALNT0310815: involved in, IEA
- HSALNT0295553: involved in, IEA
- HSALNT0251292: involved in, IEA
- HSALNT0013590: involved in, IEA
- HSALNT0286514: involved in, IEA
- HSALNT0340794: involved in, IEA
- HSALNT0409409: involved in, IEA
- long non-coding RNA NONHSAT214069.1: involved in, IEA
- HSALNT0340797: involved in, IEA
- non-protein coding lnc-MARC1-3:1: involved in, IEA
- PREDICTED lncRNA (TCONS_00243965): involved in, IEA
- HSALNT0340800: involved in, IEA
- HSALNT0314334: involved in, IEA
- HSALNT0074770: involved in, IEA
- HSALNT0320799: involved in, IEA
- HSALNT0358904: involved in, IEA
- HSALNT0340799: involved in, IEA
- ATOH7 (atonal bHLH transcription factor 7): involved in, IEA
- non-protein coding lnc-ABCG2-3:2: involved in, IEA

Identifier: GO:0000395
Synonyms: nuclear mRNA 5' splice site recognition; nuclear mRNA 5'-splice site recognition
Parent terms: is a mRNA splice site recognition; part of mRNA cis splicing, via spliceosome
